Compound: tert-Butanol
Species: Homo sapiens
Database: DSigDB
Evidence: Therapeutic Target Database

Inhibitor (4):
METAP2, CALM2, CALM3, CALM1
